HLA-F (Homo sapiens): relations recorded in curated interaction databases

HLA-F interacts with ADAM21 (BioGRID) [PMID 33961781]; ADAM30 (BioGRID) [PMID 33961781]; AQP3 (BioGRID) [PMID 33961781]; ASIC4 (BioGRID) [PMID 33961781]; ATP13A1 (BioGRID) [PMID 33961781]; B2M (IntAct/BioGRID/HPRD) [PMID 9545232, 11169396, 20483783, 26186194, 26439010, 33961781]; BRAF (BioGRID) [PMID 26186194, 28514442, 33961781]; BRICD5 (BioGRID) [PMID 33961781]; BRINP1 (BioGRID) [PMID 33961781]; BTNL2 (BioGRID) [PMID 33961781]; CA14 (BioGRID) [PMID 33961781]; CALR (HPRD) [PMID 9545232]; CANX (HPRD) [PMID 9545232]; CBLN4 (BioGRID) [PMID 33961781]; CD1A (BioGRID) [PMID 33961781]; CD1B (BioGRID) [PMID 33961781]; CEACAM21 (BioGRID) [PMID 26186194, 33961781]; CFC1 (BioGRID) [PMID 33961781]; CFTR (IntAct/BioGRID) [PMID 26618866]; CHRM5 (IntAct/BioGRID) [PMID 28298427]; CHRNB4 (BioGRID) [PMID 33961781]; CHST8 (BioGRID) [PMID 33961781]; CLEC12B (BioGRID) [PMID 33961781]; CLEC2B (BioGRID) [PMID 33961781]; CLEC2D (BioGRID) [PMID 33961781].
HLA-F interacts with CLEC4A (BioGRID) [PMID 33961781]; CLEC4E (BioGRID) [PMID 33961781]; CRLF1 (BioGRID) [PMID 33961781]; CST11 (BioGRID) [PMID 33961781]; DNASE1L1 (BioGRID) [PMID 33961781]; DPP4 (BioGRID) [PMID 34709727]; DUOXA2 (BioGRID) [PMID 33961781]; ECEL1 (BioGRID) [PMID 33961781]; ELSPBP1 (BioGRID) [PMID 33961781]; FUT1 (BioGRID) [PMID 33961781]; FUT3 (BioGRID) [PMID 33961781]; GINM1 (BioGRID) [PMID 26186194]; GML (BioGRID) [PMID 33961781]; GPIHBP1 (BioGRID) [PMID 33961781]; GPR45 (BioGRID) [PMID 33961781]; GREM2 (BioGRID) [PMID 33961781]; GRIA3 (IntAct/BioGRID) [PMID 28514442, 33961781]; GXYLT1 (BioGRID) [PMID 33961781]; HLA-A (IntAct) [PMID 20483783, 26439010]; HLA-B (BioGRID) [PMID 33961781]; HLA-C (IntAct/BioGRID) [PMID 26186194, 28514442, 33961781]; HLA-DPA1 (BioGRID) [PMID 26186194]; HLA-DQB1 (BioGRID) [PMID 33961781]; HLA-DRB1 (BioGRID) [PMID 33961781]; HLA-DRB3 (BioGRID) [PMID 33961781].
HLA-F interacts with HLA-E (IntAct/BioGRID/HPRD) [PMID 9545232, 20483783, 26186194, 28514442, 33961781]; HLA-G (IntAct/BioGRID/HPRD) [PMID 9545232, 28514442, 33961781]; HNF4A (BIND) [PMID 14988562]; IGLL5 (BioGRID) [PMID 33961781]; IL17RB (IntAct/BioGRID) [PMID 28514442, 33961781]; ITM2C (BioGRID) [PMID 33961781]; KDM5C (IntAct/BioGRID) [PMID 26186194, 28514442, 33961781]; KIAA1549 (IntAct/BioGRID) [PMID 26186194, 28514442, 33961781]; KIR2DS4 (IntAct) [PMID 24018270, 27649529]; KIR3DL1 (IntAct) [PMID 27455421, 27649529]; KIR3DL2 (IntAct) [PMID 24018270, 27455421]; KIR3DS1 (IntAct) [PMID 27455421, 27649529]; LILRB1 (BioGRID/HPRD) [PMID 11169396]; LILRB2 (IntAct/BioGRID/HPRD) [PMID 11169396, 24018270]; LRRC37B (BioGRID) [PMID 33961781]; LY9 (BioGRID) [PMID 33961781]; MAX (BIND) [PMID 12808131]; MRAP2 (BioGRID) [PMID 33961781]; MYC (BIND) [PMID 12808131]; NAAA (BioGRID) [PMID 33961781]; NTRK3 (IntAct/BioGRID) [PMID 35384245]; OGFOD3 (BioGRID) [PMID 33961781]; PDIA3 (HPRD) [PMID 9545232]; PLTP (BioGRID) [PMID 26186194]; PRG2 (BioGRID) [PMID 33961781].
HLA-F interacts with PRTN3 (BioGRID) [PMID 33961781]; PTEN (IntAct) [PMID 34591642]; PTPRN (IntAct/BioGRID) [PMID 28514442, 33961781]; SDF2L1 (BioGRID) [PMID 33961781]; SFTPC (BioGRID) [PMID 33961781]; SGCA (BioGRID) [PMID 33961781]; SIRPD (BioGRID) [PMID 33961781]; SLAMF8 (BioGRID) [PMID 33961781]; SNX19 (BioGRID) [PMID 33961781]; ST3GAL3 (BioGRID) [PMID 33961781]; ST8SIA3 (BioGRID) [PMID 33961781]; ST8SIA4 (BioGRID) [PMID 33961781]; ST8SIA5 (BioGRID) [PMID 33961781]; TAF1 (BIND) [PMID 12808131]; TAFAZZIN (BioGRID) [PMID 26186194]; TAP1 (HPRD) [PMID 11169396]; TAPBP (IntAct/HPRD) [PMID 9545232, 26439010]; TAPBPL (IntAct) [PMID 26439010]; TGOLN2 (BioGRID) [PMID 35696571]; TMEM106A (BioGRID) [PMID 33961781]; TMEM30A (BioGRID) [PMID 33961781]; TMPRSS11B (BioGRID) [PMID 33961781]; UGT1A7 (BioGRID) [PMID 33961781]; UPK2 (BioGRID) [PMID 33961781]; VEGFD (BioGRID) [PMID 33961781].
HLA-F interacts with ZACN (BioGRID) [PMID 33961781].